GO term: alpha-1,3-mannosylglycoprotein 2-beta-N-acetylglucosaminyltransferase activity
Species: Danio rerio
Database: Gene Ontology annotations
Description: Catalysis of the reaction: 3-(alpha-D-mannosyl)-beta-D-mannosyl-R + UDP-N-acetyl-alpha-D-glucosamine = 3-(2-[N-acetyl-beta-D-glucosaminyl]-alpha-D-mannosyl)-beta-D-mannosyl-R + H+ + UDP.
Identifier: GO:0003827
Synonyms: alpha-1,3-mannosylglycoprotein beta-1,2-N-acetylglucosaminyltransferase activity
Parent terms: is a acetylglucosaminyltransferase activity; is a catalytic activity, acting on a glycoprotein
Aspect: molecular function
Evidence codes: IBA biological aspect of ancestor; IEA electronic annotation

Genes annotated directly (2):
- mgat1a (alpha-1,3-mannosyl-glycoprotein 2-beta-N-acetylglucosaminyltransferase a): enables, IEA; IBA
- mgat1b (alpha-1,3-mannosyl-glycoprotein 2-beta-N-acetylglucosaminyltransferase b): enables, IEA; IBA
